FAD biosynthetic process
Gallus gallus, Gene Ontology annotations

The chemical reactions and pathways resulting in the formation of FAD, the oxidized form of flavin-adenine dinucleotide.

Identifier: GO:0006747
Synonyms: FAD anabolism; FAD biosynthesis; FAD formation; FAD synthesis; oxidized flavin adenine dinucleotide biosynthesis; oxidized flavin adenine dinucleotide biosynthetic process
Parent terms: is a FAD metabolic process; is a flavin adenine dinucleotide biosynthetic process
Aspect: biological process
Evidence codes: IBA biological aspect of ancestor; IEA electronic annotation

Genes annotated directly (1):
- FLAD1 (flavin adenine dinucleotide synthetase 1): involved in, IBA; IEA
